# MultipleMyeloma_Gutierrez10_37genes

Organism: Homo sapiens
Source: GeneSigDB
Tissue: Multiple Myeloma
Study organism: Human
Platform: Affy HuGene 1_0 st v1
Source paper: PMID 20054351, TableS21

Supplementary table 2: List of miRNA target genes which were significantly deregulated in the MM with t(14;16) and whose expression level was inversely correlated with the miRNA expression.  *SAM analysis: Positive d-value indicates up-regulation in MM with t(14;16). Negative d-value indicates down-regulation in MM with t(14;16). q-value is the expected percentage of genes identified by chance. ?Inverse Pearson correlation between the miRNA and the target gene expressions.

Genes (35):
- IGFBP5 (insulin like growth factor binding protein 5)
- GPD2 (glycerol-3-phosphate dehydrogenase 2)
- ASH2L (ASH2 like, histone lysine methyltransferase complex subunit)
- RAVER2 (ribonucleoprotein, PTB binding 2)
- CREG1 (cellular repressor of E1A stimulated genes 1)
- FNDC3A (fibronectin type III domain containing 3A)
- LHFPL2 (LHFPL tetraspan subfamily member 2)
- EEF2K (eukaryotic elongation factor 2 kinase)
- ARRDC3 (arrestin domain containing 3)
- TMEM183A (transmembrane protein 183A)
- FZD7 (frizzled class receptor 7)
- UBE2E2 (ubiquitin conjugating enzyme E2 E2)
- S1PR1 (sphingosine-1-phosphate receptor 1)
- CCDC6 (coiled-coil domain containing 6)
- CPEB2 (cytoplasmic polyadenylation element binding protein 2)
- UBE2R2 (ubiquitin conjugating enzyme E2 R2)
- CDC42SE1 (CDC42 small effector 1)
- LRIG3 (leucine rich repeats and immunoglobulin like domains 3)
- ORMDL2 (ORMDL sphingolipid biosynthesis regulator 2)
- PELI1 (pellino E3 ubiquitin protein ligase 1)
- FNDC3B (fibronectin type III domain containing 3B)
- CCND2 (cyclin D2)
- BCL11A (BCL11 transcription factor A)
- RNF139 (ring finger protein 139)
- RASSF5 (Ras association domain family member 5)
- PDIK1L (PDLIM1 interacting kinase 1 like)
- HMGN3 (high mobility group nucleosomal binding domain 3)
- TFAP2C (transcription factor AP-2 gamma)
- GLCCI1 (glucocorticoid induced 1)
- WNT5A (Wnt family member 5A)
- CNN3 (calponin 3)
- FUT8 (fucosyltransferase 8)
- SMIM14 (small integral membrane protein 14)
- AKAP12 (A-kinase anchoring protein 12)
- TRAF4 (TNF receptor associated factor 4)
